# Carcinoma, Large Cell

Organism: Homo sapiens
Source: DisGeNET, all sources
Class: Neoplastic Process

Score 0.3 or more (2):
PYCARD CYP2A6

Score 0.1 to 0.3 (1):
EGFR

Score below 0.1, mostly text-mined (87):
TP53 KRAS CDKN2A ERBB2 H3P10 CD44 FGFR1 FN1 GSTM1 HRAS KRT19 SFTPB RASSF1 CD274 NAT2 AKT1 ALK ASCL1 BMI1 BRCA1 BRCA2 BSG CD80 CEACAM5 CYP1A1
ESR1 FHIT GLDC GSTP1 HIF1A HLA-G HSP90AA1 IGF1 IL4 IL6 IL10 IL13 STMN1 ME1 MECP2 MET MMP7 MUC4 NRAS YBX1 PDYN ABCB1 PLAT PPARG RAD51
RAF1 RNASE3 RPE65 S100A11 SLC2A1 SLC2A3 SMARCA2 SOX10 SPRR1B STAT3 STAT6 STK11 TGFBR2 NKX2-1 TMPO UVRAG VEGFA PAX8 SCLC1 USP7 TP63 MBD2 CLDN6 IL32 CHL1
CKAP4 UBE2C TBC1D9 MKS1 ERBIN STK33 MUC16 MIR23B MIR31 YBX3P1 SNORD118 COMMD3-BMI1

UMLS: C0206704
